Organism: Drosophila melanogaster
Source: Gene Ontology annotations
Aspect: molecular function
Evidence codes: IDA direct assay; IPI physical interaction; NAS non-traceable author statement

Genes annotated directly (4):
- Hug (Hugin): enables, IPI with PK2-R2, PK2-R1 PMID:12951076
- natalisin (natalisin): enables, IDA (has input TkR86C) PMID:23980168
- Orcokinin (orcokinin): enables, NAS PMID:34742859
- Trissin (trissin): enables, IPI with TrissinR PMID:21939639

Further genes annotated to more specific terms (28):
Lk, CCHa2, CNMa, Proc, Eh, ITP, sNPF, AstA, amn, Nplp2, Capa, ETH, Mip, Dsk, Crz, Ptth, Nplp3, Ms, Nplp1, Nplp4, NPF, Pburs, Akh, Burs, Pdf,
Tk, CCHa1, SIFa

GO term: neuropeptide activity
The receptor ligand activity of any polypeptide expressed in, and secreted from a neuron.
Identifier: GO:0160041
Parent terms: is a receptor ligand activity
Child terms with annotated genes: neuropeptide hormone activity (29)
